# protein localization to cytoplasmic microtubule plus-end

Organism: Rattus norvegicus
Source: Gene Ontology annotations
Aspect: biological process
Evidence codes: IEA electronic annotation; ISO sequence orthology

A process in which a protein is transported to, or maintained in, a location at a cytoplasmic microtubule plus-end.

Genes annotated directly (1):
- Abl1 (ABL proto-oncogene 1, non-receptor tyrosine kinase): involved in, IEA; ISO

Identifier: GO:1904518
Synonyms: protein localisation in cytoplasmic microtubule plus-end; protein localisation to cytoplasmic microtubule plus-end; protein localization in cytoplasmic microtubule plus-end
Parent terms: is a protein localization to microtubule plus-end; is a protein localization to cytoplasmic microtubule
